# leaf lamina, leaf

Organism: Oryza sativa
Source: Plant Cell Marker DataBase
Tissue: leaf

Markers, experimental evidence (1):
- LOC4334324 (transcription factor PHYTOCHROME INTERACTING FACTOR-LIKE 13-like): PMID 28805492

Plant Ontology: PO:0020039
